Organism: Homo sapiens
Source: Harmonizome dataset GO Biological Process Annotations 2023
Set type: biological process
Association: gene-biological process associations from curated gene annotations
Measurement: association by literature curation

Genes (25):
ACVR1 BMP4 BMPR1A BMPR2 ENG FGF8 FGFR2 GATA6 ISL1 LRP2 NELL1 NELL2 NKX2-5 PARVA ROBO1 ROBO2 SEMA3C SMAD4 SMAD6 TBX1 TBX2 TBX20 TGFB2 TGFBR2 ZFPM2

Gene list: outflow tract septum morphogenesis
The process in which the anatomical structures of the outflow tract septum are generated and organized. The outflow tract septum is a partition in the outflow tract. (Gene Ontology, GO_0003148)
Link: http://amigo.geneontology.org/amigo/term/GO_0003148
